HUNK
Homo sapiens, Harmonizome dataset Kinase Library Serine Threonine Kinome Atlas

hormonally up-regulated Neu-associated kinase.  (NCBI Entrez Gene Database, 30811)

Set type: kinase
Association: substrate-kinase associations from high-thorughput phosphoproteomics data
Measurement: protein phosphorylation by PSPA

Genes (100):
FBXW7, MATR3, PPP1R18, TBX15, PKP3, TP53RK, HMGCR, PLIN5, ZFYVE9, ARFGAP2, AKAP12, TTN, GFAP, NOL7, TJP3, MKI67, TRA2A, ZNF235, TOB1, SNX6, EML3, CNN2, RAF1, NCBP2, SLC5A6,
GLCCI1, SLC9A3, PRRT3, MON1A, METTL3, POU2F1, FRMD4B, SH3BP4, RPSA, PLEKHA2, CTDSPL2, RUNX1, RANBP2, GIGYF2, PLEC, DTL, GGCT, CADPS, PCLO, P2RY1, AHNAK, PITPNM2, SLC4A10, MPRIP, JRK,
PTPN13, DAPK1, ZC3H13, SUPT20H, RSBN1, RAI1, NAV2, FAM120C, CTNND1, SLC5A5, NCAPH, S100A14, ATAD2, EPS15L1, CDC42EP4, RGS3, NADK2, USP6NL, KIAA1217, PCM1, SLC45A4, MTUS1, DSP, HIPK2, BNIP3L,
REEP3, MASTL, NKD2, DHX36, MACC1, LUZP1, REM2, CDC73, CAMSAP2, PLEKHM3, CDKN1A, ENTREP3, DEF6, GIT2, MTRR, SVIL, UBR5, ERCC6L, ANXA6, PFN1, HPF1, BOD1L1, CLASP2, CLASP1, G6PD
